Organism: Homo sapiens
Source: Enrichr library BioPlex 2017
Set type: proteins that physically interact with the named protein or belong to its complex
Resource: http://bioplex.hms.harvard.edu/

Genes (11):
CSTPP1, EIF3F, NICN1, PCM1, SANBR, SMG8, SPATA1, TBC1D19, TPGS1, TPGS2, TTLL1

Gene set: LRRC49
